Transcription factor: SLC2A4RG (SLC2A4 regulator)
Species: Homo sapiens
Database: ChEA3 tissue library, muscle
Content: genes co-expressed with the factor in samples of this tissue

Co-expressed genes (300):
ZNF358, ZNF865, MAP2K7, CTDNEP1, MAP2K2, ZNF784, ZNF524, FASTK, CARM1, AKT1S1, CPTP, QDPR, USF2, CUEDC1, TBC1D17, ATP5F1D, SHARPIN, ZNF579, DECR2, GTPBP6, CDK11B, MAF1, RSAD1, PMVK, TLE5,
GAMT, SDR39U1, FAM89B, PDE4A, D2HGDH, FXYD1, SSU72, MYPOP, SIRT3, FBRSL1, MRPL38, NPEPL1, COX6A2, SPATA2, DHPS, MRPS24, GRK2, CACNG6, RTN2, CHMP6, DVL1, SP2, ARAF, DMTN, FUZ,
PLCD3, MAP3K10, FAM50B, DEXI, CUEDC2, SCN1B, NLRX1, SLC35A4, DYNLL2, TMEM143, SH2B2, FHOD1, GSK3A, TBX1, HSF1, HSPB6, UBL7, SMDT1, DNAJC4, STK25, SPSB3, HEXD, AURKAIP1, LBX1, MACROD1,
FOXO4, CCDC97, LRRC20, CRAT, FRS3, PDAP1, NFIX, ARX, EEFSEC, PRSS56, LSM10, ACADS, MAMSTR, TESK1, ECH1, TAFAZZIN, C16orf86, VPS4A, PSMF1, DBNDD1, MDH2, RNF220, TCF15, MOB2, PPM1J,
BCL7B, TXN2, CLPP, ECHS1, ALKBH7, CBX7, ASB10, POLL, LRRC14B, PPP1R1A, CNKSR1, EMC6, LMO1, DENND4B, TMEM52, DYRK1B, UCK1, KEAP1, PROB1, IFRD2, HRAS, CCDC106, MESP1, WDTC1, NKAIN1,
POLR2J, NUDT8, HCFC1R1, WDR62, NATD1, HDAC11, UBXN1, ZNF853, BABAM1, CACNG1, FHL3, HIRIP3, RNPEPL1, PCIF1, CAMTA2, CHCHD10, ORAI1, ANKRD35, TMEM203, SOX18, NHERF2, TOLLIP, SURF1, MPND, TSR3,
UCKL1, HOXC9, NOL3, DBNDD2, PEX5, GDF1, SLC25A28, PTGES2, THAP7, ZNF511, ZNF787, CCDC22, HOXC10, DUS1L, ENDOG, SNRNP25, CDC37, SLC25A11, DUSP26, IMPA2, LSM14B, C6orf136, TECR, MRPL12, RXRB,
METTL25B, KBTBD13, REPIN1, ST3GAL3, CISD3, SYPL2, GPIHBP1, EIF3G, TUSC2, TACO1, USP21, PWWP2B, RAMP1, BORCS6, NR1H2, UBALD2, PLPP7, SHISA4, ACADVL, PRICKLE3, CIMAP1D, RXRA, RPP25L, TLE2, CLYBL,
KANK3, ARL2, UBAC1, MED24, ATG4D, STBD1, ASB12, PRKACA, REXO4, CFAP46, ZER1, ASB16, TSR2, S100A1, TMEM201, PDK2, SEMA6C, CMBL, ADSS1, INTS11, ZNRF1, TMEM150A, C19orf47, UBL4A, EPN1,
CBFA2T3, HADH, DGCR6L, MEF2D, PGP, LDHD, RGMA, RILP, MAP2K3, LYRM9, CCDC92, AVPR2, VPS37C, TMEM109, PPP1R16A, COX4I2, RNF10, CHRNA10, NDUFV1, POLR3GL, KCTD2, TEF, MIB2, KLHL38, PTP4A3,
SIVA1, MAP6D1, MECR, SBK1, UPK3A, IRF2BP1, ACHE, BTBD6, BCKDK, MAOB, NDUFB10, DHRS4, PNPLA2, FBXW4, JSRP1, IDH3G, TMEM11, GPT, FBXW5, TMEM94, MLST8, THRA, SAMM50, VAMP2, UBQLN4,
IPO13, CTF1, SGTA, TMEM205, TRIP10, OXA1L, CERS1, SLC41A3, TRIM50, PIP4K2B, NFIC, KCNJ12, OR7E47P, TNNC2, NAPA, NEURL1, PAM16, PHYH, FO538757.1, TIMM44, ALDH4A1, GOT2, CA4, LIN7B, ABTB1
